# positive regulation of CREB transcription factor activity

Organism: Homo sapiens
Source: Harmonizome dataset GO Biological Process Annotations 2025
Set type: biological process
Association: gene-biological process associations from curated gene annotations
Measurement: association by literature curation

Any process that activates or increases the frequency, rate or extent of activity of the transcription factor CREB. (Gene Ontology, GO_0032793)

Genes (11):
- CD200 (CD200 molecule)
- CRTC2 (CREB regulated transcription coactivator 2)
- CAMK1D (calcium/calmodulin dependent protein kinase ID)
- EPHA5 (EPH receptor A5)
- CRTC1 (CREB regulated transcription coactivator 1)
- RPS6KA4 (ribosomal protein S6 kinase A4)
- TSSK4 (testis specific serine kinase 4)
- ADCY1 (adenylate cyclase 1)
- OPRD1 (opioid receptor delta 1)
- ADCY8 (adenylate cyclase 8)
- RPS6KA5 (ribosomal protein S6 kinase A5)

Link: http://amigo.geneontology.org/amigo/term/GO:0032793
